Gene list: vulE(WBbt:0006767)
Species: Caenorhabditis elegans
Database: WormEnrichr library Anatomic Associations WormBase 2018
Set type: genes associated with an anatomical structure

Genes (63):
lag-2, vab-23, unc-31, let-413, rcan-1, pepm-1, vang-1, grl-15, dsl-1, egl-17, cdf-1, sur-2, sqv-4, alx-1, mab-20, itr-1, eor-1, daf-6, daf-12, gpb-1, ptc-3, cht-3, par-3, csk-1, let-60,
rfl-1, B0034.1, tat-2, cdh-3, best-13, mrp-1, ins-4, nid-1, egl-38, egl-26, pop-1, lin-11, sax-7, eor-2, ina-1, smp-2, sca-1, baz-2, sel-2, dpy-31, lin-36, nas-37, cog-1, fos-1, zmp-1,
ins-7, smp-1, sqv-1, src-1, apx-1, sqv-7, unc-73, lin-25, mig-2, evl-20, plx-1, dre-1, egl-18
